mesothoracic tarsal bristle longitudinal row 6.5
Drosophila melanogaster, FlyBase phenotype annotations (phenotypic class, or the anatomical structure affected)

Longitudinal bractless bristle row of the adult tarsi of the mesothoracic leg. It is anterior to row 6, in an antero-anterioventral position.

Identifier: FBbt:00004404
Parent terms: is a mesothoracic tarsal bristle longitudinal row

Genes whose perturbation gives this phenotype (2):
- hh (hedgehog): hh<bar3> PMID:8482414
- sc (scute): sc<7> PMID:28305529; sc<1> PMID:28305529
